Organism: Homo sapiens
Source: ChEA3 tissue library, innate immunity
Content: genes co-expressed with the factor in samples of this tissue

Co-expressed genes (300):
TET3, ASH1L, SCAF8, EP300, BPTF, UBR5, STAG1, KANSL1, MYSM1, PUM1, PCF11, INTS2, SBNO1, MED1, CHD2, ZBTB11, SMG1, GLYR1, SLMAP, BEND3P3, PHF20L1, EIF3A, POLR2A, DDX3X, TNRC6A,
PDPK1, LATS1, UPF2, RCOR3, USP34, LMTK2, ZNF721, AFF4, ANKRD17, FUBP1, SF3B1, ASXL2, HELZ, CREBRF, CHD1, PRP4K, RMND5A, GPATCH8, KDM2A, PUM2, GATAD2B, SOCS5, ATG2B, ZNF644, KLHL15,
PRRC2C, ERCC6L2, ATF7IP, PAPOLA, SYNRG, CUL3, NAA16, SETD2, YTHDF3, YTHDC1, BCLAF1, CEP162, MEX3C, KLHL24, CREBBP, TXLNG, BDP1, USP7, KRTAP5-1, ZC3H11A, UBXN7, ELOVL4, ILF3, SFPQ, TNKS2,
PAXBP1, ATG14, NIPBL, OTUD3, DHX36, HNRNPH1, FBXW7, ALS2, LVRN, UBR1, ANKRD31, SNRNP200, NPY1R, SLTM, NUTM2F, DNAH10, ZNF207, RP11-35N6.6, CNOT6, C1orf116, CSPP1, RNMT, HIPK1, ARFGEF1, KMT2C,
PHF8, GOLGA6A, SIRT1, FNIP1, UTP14C, LARP4, TRRAP, KAT6A, NAALAD2, ARID4B, MRPS31P2, PPM1D, PPP4R3A, TRIM75, PTP4A2P1, AC006486.9, KMT2A, MBTD1, HMGB1P20, LRRC66, YY1, PARD6G, RP11-2C24.5, GAGE10, POGZ,
WAC, SLC25A31, HRK, ARID1A, IKZF5, TSC1, SRSF10, SMC4, CYP2U1, RP11-104H15.12, PKN2, FNDC7, OOSP1, EIF4G2, DLX2, VIRMA, PPP4R3B, YOD1, WASHC2C, U2SURP, MRPS15P1, NSD1, ZFP91, TNXB, WASHC2A,
TRIP11, TAF4, MLLT10, UBR3, ZNF776, ATL2, HSD11B2, LRRC37B, NPM1, ZNF322, NFAT5, TNRC6C, CCNT1, PHIP, RP11-849F2.7, TINCR, AP1G1, KIDINS220, MED13L, OSBP, DIDO1, TOGARAM1, CFAP53, LMAN1, DDX17,
ANKHD1, ATXN1L, ADNP, SCML2, CDKL4, PCDH19, RP11-175I6.1, RSRC2, HNRNPCP1, NUCLEOLIN, TASOR, DNAJA1, CBL, ZNF106, TRAPPC8, EMSY, ARHGAP12, SREK1, HNRNPH3, KRTAP5-2, TAF1, KCTD8, TCERG1, KHSRP, ZC3H18,
KIAA0753, KHDC4, FGF2, TNFRSF10D, RBM27, HECTD4, PPP6R3, GOLGA6B, HSPA4, PIWIL2, LNP1, UBAP2, HAUS6, DYRK1A, ATXN2, TIGD3, CLTC, TTC36, CAMSAP3, PHC3, PPP1R12A, ATAD5, SMC5, SENP6, RAB3GAP2,
RRN3, RSPH4A, ZDBF2, ZRANB2, SPPL3, FRYL, PPM1AP1, EPC1, CFAP20, LRPPRC, DCAF10, RNASEH1P1, METAP2, SAP130, JMY, PLK2, USP32, SNAPC1, SPEN, RPS15AP36, WNK1, WNT11, TUFT1, NR2C2, EIF4A2,
CFAP210, NUP58, CRKL, CPEB4, ATP2A2, PDS5A, PCNT, THUMPD1, CHD8, PHF24, LCORL, PAK2, ANKRD11, RPSAP52, PDPK2P, RBM26, GABPA, ESF1, MIER3, ZBTB35, OVGP1, MYH2, SRRM1, B3GNT4, RBM33,
LNX2, ZMYM4, CTCF, POLR2B, EIF5, RALGAPB, RPSAP44, XPO1, SMARCC1, WDR19, UBR4, RPRD2, RCOR1, WDR26, WRN, YTHDF1, ASCC3, ZNF621, CELF1, TRIM64EP, UBE4B, ZNF609, KIF5B, FAM168B, KIAA1143

Transcription factor: SON (SON DNA and RNA binding protein)
